DMNT synthase activity
Arabidopsis thaliana, Gene Ontology annotations

Catalysis of the reaction: (3S,6E)-nerolidol + O2 + reduced [NADPH--hemoprotein reductase] = (3E)-4,8-dimethylnona-1,3,7-triene + but-3-en-2-one + H+ + 2 H2O + oxidized [NADPH--hemoprotein reductase].

Identifier: GO:0102171
Parent terms: is a oxidoreductase activity, acting on paired donors, with incorporation or reduction of molecular oxygen, reduced flavin or flavoprotein as one donor, and incorporation of one atom of oxygen
Aspect: molecular function
Evidence codes: EXP inferred from experiment; IEA electronic annotation

Genes annotated directly (1):
- CYP82G1 (cytochrome P450, family 82, subfamily G, polypeptide 1): enables, EXP PMID:21088219; IEA
